GO term: nucleoside phosphate biosynthetic process
Species: Homo sapiens
Database: Gene Ontology annotations
Description: The chemical reactions and pathways resulting in the formation of a nucleoside phosphate.
Identifier: GO:1901293
Synonyms: nucleoside phosphate anabolism; nucleoside phosphate biosynthesis; nucleoside phosphate formation; nucleoside phosphate synthesis
Parent terms: is a nucleoside phosphate metabolic process; is a nucleobase-containing compound biosynthetic process; is a organophosphate biosynthetic process
Child terms with annotated genes: nucleoside monophosphate biosynthetic process (45); nucleoside diphosphate biosynthetic process (14); purine nucleoside triphosphate biosynthetic process (90); pyrimidine nucleoside triphosphate biosynthetic process (20); nucleotide biosynthetic process (202); ribonucleoside triphosphate biosynthetic process (98); nucleotide-sugar biosynthetic process (28); coenzyme A biosynthetic process (10); nucleoside bisphosphate biosynthetic process (2); acyl-CoA biosynthetic process (46)
Aspect: biological process
Evidence codes: IDA direct assay

Genes annotated directly (1):
- DCK (deoxycytidine kinase): involved in, IDA PMID:34768989

Further genes annotated to more specific terms (283):
NPR2, NMNAT3, TECR, NME9, NDUFA8, NDUFB1, NDUFB8, SLC22A13, ATP5F1A, ADSS2, GUCY1A2, ATP5PF, NANS, AK4P3, MT-ND4L, DLAT, PPT1, NPPA, UCK1, NDUFA6, ATP5MJ, RRM2, DTYMK, FUOM, DCAKD,
GART, NPPC, RRM2B, NDUFA12, PRPSAP1, PANK2, PDHA2, TK1, AK3, DHODH, UPP1, GMPPB, SHMT1, PAPSS2, NAMPT, DGUOK, GUCY2C, ATP5ME, PNP, Q6ZN92, NMRK1, GUCY2D, PPCS, FCSK, SLC35C1,
ATIC, ACSBG2, MCEE, ELOVL3, STOML2, GNPDA2, PDHB, GUCY1B2, IDO2, APRT, CDA, ADSL, NDUFA2, IMPDH2, NADSYN1, IDH2, ACACA, NAPRT, PCCA, PRPS1, ELOVL6, ADCY6, NDUFAB1, NDUFS4, NDUFB6,
UAP1, PRKAG2, PAPSS1, NDUFC1, ACOT7, NADK, GUCY2F, NDUFB11, PDHA1, ATP6V0C, NDUFS2, PPT2, UCK2, ADCY10, ACSF3, AMDHD2, NDUFA7, UCKL1, HK1, NDUFV1, SDHD, NPPB, SLC25A13, ATP5F1C, MT-ATP8,
NME5, ATP5MC3, NDUFB3, ATP5PD, NDUFA1, ACSS2, ADCY7, DLD, ADCY2, ACSL6, AK2, NDUFS5, ADA, NDUFA13, NDUFV2, AMPD2, TK2, AK4, LDHC, NDUFA3, IDO1, SDHC, NME2, QPRT, CMAS,
UMPS, NDUFV3, GMPS, NTSR1, ELOVL7, ELOVL5, MPI, ATP5F1D, ATP5MG, HACD1, HAAO, ATP5MC1, ACSS1, AK5, ATP5MGL, NDUFB10, MT-ND4, PANK1, HTD2, ACLY, ACAT1, SDHB, AMPD1, CMPK2, UAP1L1,
EDNRB, COX11, UPP2, MT-ND6, NDUFB2, GUCY1B1, PANK4, NMRK2, ADCY3, KMO, CTPS1, NMNAT2, DIP2A, DUT, ATP5PB, GNE, FPGT, MLYCD, ADCY8, ADK, DLST, MMUT, ADCYAP1R1, GFUS, GFPT1,
NDUFS8, UGDH, GNPDA1, PAICS, ELOVL2, NME7, ATP5F1E, NDUFB5, VPS9D1, AFMID, ASPDH, ACSL1, ACSL3, GFPT2, PPCDC, RRM1, NPR1, MT-ND5, RFK, HACD2, GNPNAT1, PMM1, NME3, KYNU, ATP5MK,
KARS1, ATP5MF, NDUFB4, CBR4, NDUFC2, ADCY4, AK1, FASN, ADCY1, SDHA, MIMS2, ADCY5, NUDT2, NME6, NDUFS1, PDHX, NAGK, PGM3, MTHFD1, PRPS2, ATP5MC2, CTPS2, UXS1, NDUFS6, IMPDH1,
TGFB1, GMDS, PANK3, GUK1, PRPSAP2, GMPPA, HSD17B12, ACSL4, PPAT, ADCY9, CARTPT, SLC27A2, NDUFA9, ATP5F1EP2, NDUFA5, OGDH, NME4, HPRT1, PMM2, MT-ND2, SLC4A7, ACACB, ME1, ACSL5, AMPD3,
NDUFA10, DCTD, AK9, ELOVL4, PRPS1L1, GCDH, CAD, ATP5PO, NDUFB7, ELOVL1, ACSBG1, CDADC1, NDUFB9, NMNAT1, MT-ND3, PFAS, NDUFS3, MT-ATP6, ADSS1, GARS1, GUCY1A1, CMPK1, UPRT, NDUFA11, NANP,
COASY, NDUFS7, TYMS, NME1, ATP5F1B, FLAD1, MT-ND1, ALDOA
